# tRNA wobble base cytosine methylation

Organism: Macaca mulatta
Source: Gene Ontology annotations
Aspect: biological process
Evidence codes: IBA biological aspect of ancestor; IEA electronic annotation

The process in which the base of cytosine at position 34 in the anticodon of a tRNA is post-transcriptionally methylated at the C5 position.

Genes annotated directly (2):
- NSUN2 (NOP2/Sun RNA methyltransferase 2): involved in, IBA
- NSUN3 (NOP2/Sun RNA methyltransferase 3): involved in, IBA; IEA

Identifier: GO:0002127
Synonyms: wobble position m5C biosynthesis
Parent terms: is a tRNA wobble cytosine modification; is a tRNA C5-cytosine methylation
